Compound: WAY-639446
Species: Homo sapiens
Database: Probes & Drugs

Targets (6):
- ATM (ATM serine/threonine kinase): biochemical pActivity 5.0
- FBXO3 (F-box protein 3): biochemical pActivity 4.85
- FFP: biochemical pActivity 4.75
- HTT (huntingtin): biochemical pActivity 5.8
- RORC (RAR related orphan receptor C): biochemical pActivity 5.65
- SKA: biochemical pActivity 5.89
